G1/S transition of mitotic cell cycle
Danio rerio, Gene Ontology annotations

The mitotic cell cycle transition by which a cell in G1 commits to S phase. The process begins with the build up of G1 cyclin-dependent kinase (G1 CDK), resulting in the activation of transcription of G1 cyclins. The process ends with the positive feedback of the G1 cyclins on the G1 CDK which commits the cell to S phase, in which DNA replication is initiated.

Identifier: GO:0000082
Parent terms: is a mitotic cell cycle phase transition; is a cell cycle G1/S phase transition
Aspect: biological process
Evidence codes: IBA biological aspect of ancestor; IEA electronic annotation; IMP mutant phenotype; ISS sequence or structural similarity

Genes annotated directly (5):
- ccnd1 (cyclin D1): involved in, ISS; IBA
- meis1b (Meis homeobox 1 b): acts upstream of or within, IMP PMID:18216175
- phf8 (PHD finger protein 8): involved in, ISS
- skp2 (S-phase kinase-associated protein 2, E3 ubiquitin protein ligase): involved in, IEA
- usp37 (ubiquitin specific peptidase 37): involved in, ISS; IBA

Genes annotated directly: involved in, IBA (11):
cacul1, ccna1, ccne1, ccnf, ccni2, ccnjl, ccnp, fbxo43, gpr132a, gpr132b, lats2
